Organism: Mus musculus
Source: miEAA, miRWalk GO mature

microRNAs (15):
- mmu-let-7b-5p
- mmu-let-7c-5p
- mmu-miR-122-5p
- mmu-miR-124-3p
- mmu-miR-149-5p
- mmu-miR-15a-5p
- mmu-miR-16-5p
- mmu-miR-221-3p
- mmu-miR-222-3p
- mmu-miR-29a-3p
- mmu-miR-29b-3p
- mmu-miR-449a-5p
- mmu-miR-451a
- mmu-miR-494-3p
- mmu-miR-709

microRNA set: GO0009314 response to radiation
